Set: SSFA2
Species: Homo sapiens
Database: Harmonizome dataset Pathway Commons Protein-Protein Interactions
Description: sperm specific antigen 2.  (NCBI Entrez Gene Database, 6744)
Link: http://www.ncbi.nlm.nih.gov/gene/6744
Set type: interacting protein
Association: protein-protein associations from low-throughput or high-throughput protein-protein interaction data
Measurement: association by data aggregation

Genes (12):
ATF2 ATXN7 BRCA1 HNF4A KHDRBS1 LUC7L2 UBC WNK1 YWHAE YWHAG YWHAQ YWHAZ
